# ZNF460 (zinc finger protein 460)

Organism: Homo sapiens
Source: ChEA3 tissue library, other lower GI
Content: genes co-expressed with the factor in samples of this tissue

Co-expressed genes (300):
BIRC6, HERC1, SMG1P3, MYCBP2, ZNF407, ALMS1, MDN1, SMAD2, MGA, ERCC6L2, ZBED6, WDR7, USP34, BLTP1, AC092881.1, RP11-390P2.2, RALGAPA1, LRBA, DST, TET2, RP11-631M6.3, MACF1, UNC80, ZNF124, CDC42EP3P1,
ZNF587B, ZNF805, GAPDHP39, ARID2, ASH1L, SETX, PRR14L, RBM15, NSD1, TAS2R30, KYNU, KMT2C, SMG1P1, RPAP2, ZNF451, NOPCHAP1, GADL1, THADA, RP11-391L3.5, SPG11, MBD5, NBAS, DDX18P1, NF1, COL10A1,
SLC2A3P4, DMXL1, FRK, TMEM14EP, MYO9A, CPLANE1, SETD2, RP11-177N22.2, ZNF462, RP11-420A21.1, RPL7P14, RP1-261D10.1, PRKDC, UTRN, SCAF8, TAS2R46, BPTF, ATP6V1G1P4, ARID1B, RP11-536C10.3, NEGR1, RP11-274J7.3, ITPR2, FOCAD, TPM3P1,
RP11-231N9.1, FGF13, PDHA1P1, PSMD10P1, SMG1, BAZ2B, DDX18P5, NRIP1, CYB5R4, SYNE1, RNF169, AL023806.1, TET1, WDFY3, RP11-214J9.1, FTH1P25, RP11-329J18.4, TRIP12, ZC3H11D, CLN5, ZNF280D, NOTCH2NLA, TIGD1, PRELID1P3, KMT2A,
ATP9B, RNF138P1, KIAA1328, MARK2P8, MAPK6P3, RTTN, IFNK, UBR5, SMG1P5, RAD17P2, TULP4, PRDX2P3, RP11-393I2.2, VPS13B, ZNF91, AKR1B15, ANKRD17, SACK1A, RP11-453N18.1, CCNB2P1, KIAA0825, USP24, RP11-680L20.1, POMK, ZNF792,
PARP8, ASB3, SHPRH, AC097721.1, GPATCH2L, RP11-539G18.1, CTC-250P20.1, ANAPC1, PHF3, ADAM32, CEP192, CLASP2, SRMP2, ATAD2B, LCLAT1, CEP350, TASOR2, RP11-430C7.2, TMEM182, RP11-455G16.1, ERCC6, INTS6, DYNC2H1, ALPK1, TAS2R50,
ASCC3, NBEA, B4GALNT2, MUSK, GDAP2, DDHD1, FER, RP11-330C7.3, RP11-211A18.1, JMJD1C, RP11-1264N5.1, PDE4DIP, RP11-5N19.3, TAS2R63P, RP11-508N12.3, VPS13D, BRWD1, SHISA9, BLOC1S5-TXNDC5, KCTD4, RP11-351O1.4, SMG1P4, MIPOL1, GAPVD1, SBF2,
RP1-37M3.8, MAB21L3, TNRC6B, SRD5A1, ZNF808, ERVW-1, DMXL2, PHF20L1, RP11-631M21.7, NUP205, STAG1, ZBTB37, DUTP7, DICER1, RALGAPA1P1, AC008072.1, DENND4C, UBR1, RP11-486G15.1, PCNX1, RIF1, RP11-157K17.5, AP004289.1, SMCHD1, RP11-556O9.4,
RP11-124L9.2, NIN, TAS2R3, RP11-21M7.2, RP11-52I18.1, DOP1A, KLHL11, N4BP2, UBR3, RP11-445J14.1, RP11-474L11.5, EPG5, B3GALT2, INVS, MARK3P1, TPH2, AP000769.1, WDPCP, AC124312.1, RP11-775J23.2, ATM, YRDCP2, RP4-591B8.2, RAPGEF6, RP11-277I20.3,
ICE1, RP11-506H20.2, ZNF780A, HIVEP1, CLTC, AHNAK, AP004290.1, TAS2R64P, HECTD1, FBXL4, RICTOR, GLRX5, GJA6P, OTULIN, PTCH2, SHOC1, EDDM3CP, HUWE1, TPR, PRH2, ARFGEF1, RLIM, FAM204BP, FBXO15, RP11-731D1.1,
RP11-484L7.2, SZT2, MTRNR2L8, SETP10, AC006994.1, HLA-DQA1, MLH3, DUTP1, ZMYM4, MCM9, HSPE1P11, FAM241A, CRYBG3, ZNF417, TRAPPC3L, TESPA1, RP11-95I19.2, AHCTF1, FSIP2, TAS2R15P, RNF213, RP11-22B10.3, RPL7P25, ZNF638, PRDM5,
KNTC1, RP11-311B14.1, AC000367.1, RP11-432B6.1, ATF7IP, NIPBL, NANOGP5, DYNC1H1, TAS2R13, RP11-299A16.1, FAM228B, USP15, MTRNR2L1, RP11-317B17.4, RIC1, ZZZ3, RLF, AHR, ZNF484, MED13L, BMPR1A, UBE2CP1, AC096921.2, CNOT1, POLA1
